Organism: Mus musculus
Source: miEAA, GO Annotations indirect mature

microRNAs (5):
mmu-miR-100-5p, mmu-miR-329-3p, mmu-miR-362-3p, mmu-miR-99a-5p, mmu-miR-99b-5p

microRNA set: negative regulation of hemostasis (GO:1900047)
